Pulmonary Pathology
Homo sapiens, DisGeNET, all sources

UMLS: C0748168
Class: Disease or Syndrome

Score below 0.1, mostly text-mined (29):
TNF VEGFA AVP AXL BCL2 CD40LG CD44 CD69 EPAS1 ESAT HSPA4 IL1B IL4 CXCL8 KDR MYD88 PGF PRTN3 CCL2 ITSN1 FGF23 LILRB3 LILRA6 TSLP GGTLC1
DBA2 LOC102724197 LOC102725035 LOC107987462
